# FMO3

Organism: Homo sapiens
Source: miEAA, NPInter mature

microRNAs (5):
- hsa-miR-5590-3p
- hsa-miR-382-5p
- hsa-miR-190b-5p
- hsa-miR-224-5p
- hsa-miR-142-3p
